PMC4686761-ncomms10068-s3.xlsx-S2C-NSC Down specific-Supplementary Data 2C - Expression Of Down-Regulated Genes 2 Fold Change Specifically In NSC PTEN- - Vs NSC PTEN
Homo sapiens, Enrichr library Rummagene signatures

Study: PMC4686761
Set type: gene sets mined from supplementary tables of open-access papers
Resource: https://rummagene.com/

Labelled down (248):
SLC44A5, ZDHHC22, HOXB8, PDE1A, WFDC1, SOHLH2, BRINP3, SEMA6A, SYT4, PLAGL1, MYLIP, VSX1, SYT1, RASD1, CHGB, ST8SIA3, PCSK2, NRIP1, MDGA1, SORCS3, TTC23, SHD, FOXA2, WNK2, SKAP2,
BHLHE22, PGF, CHST2, WNT5A, SLC18A2, PTGFR, CAMK2N1, ZNF506, EGR2, ID3, ATP1A2, TWIST1, AMH, GPR143, RAB11FIP4, MCTP1, NEUROG2, POU3F4, CNTNAP3C, LDB2, SLC37A1, NTNG2, ZIC3, HTR1D, CCDC169-SOHLH2,
LITAF, ITGB5, ITPRIP, OPCML, BDH1, SYNDIG1, RAP1GAP2, NKD2, MT1X, GFPT2, SLIT1, NKX6-1, GALNT3, FOXN4, ASIC4, CACNG8, FGF19, TENT5A, KNDC1, DSEL, SCUBE1, CYP26A1, IL1A, ARID5A, TSHZ3,
PDE3A, RAPGEF5, CHL1, PXDC1, VLDLR, DACT2, ELAVL4, CELF4, FOXD1, SCN3A, S1PR3, AFF2, JUN, HEG1, GRIN2B, PTGR3, NECAB2, ZNF486, TOX2, VEPH1, FOXA1, CYP26B1, KIZ, NKX6-2, HOXA3,
EPB41L1, CYRIA, KRT8, SHISA3, OCLN, NRG3, ANKRD34B, ZNF722, SNTG2, PAPPA, CYP27B1, SPON1, LRP2, CFC1, COL6A2, CLMP, SLITRK1, LRRC55, KIF26A, SOX8, CDH20, CMTM8, SP5, GSE1, SELENOP,
EPB41L3, CDH8, DIPK2A, PPP1R17, HHIP, TFF3, SPARCL1, HOXB4, CNTNAP3, FREM1, UNC5C, LONRF2, CHODL, SHC3, FOS, NPTX2, ZNF385B, LINGO1, TGFB2, LRFN1, RTL1, NTF3, ITGA2, CNTN4, CACNA2D1,
ONECUT1, RTN4RL2, GALNT12, CTNNA2, HOXB1, TMEM132C, ZNF735, FNDC4, CFC1B, PLSCR5, SRRM3, SHISAL1, DSP, SYT9, B4GALNT3, SIM2, KIT, EPHA3, BMP5, DIO3, BCAR3, ASGR1, INHBB, PTCH2, CNTNAP3B,
IGFBPL1, ADCYAP1R1, POU3F1, FOSB, SCG3, RNF220, MT2A, SLC1A2, SHANK2, LBH, ANKH, CACNA1G, CD44, PLOD2, SMARCA2, VSX2, SCG2, MAGI2, SPRY4, HOXB3, PLEKHB1, LRRK2, PTEN, NHS, NKX2-2,
DUSP6, CHRNB2, SHH, ETV1, GDF6, HES1, RIPOR3, LHX4, ID1, MEGF11, ARX, ELMOD1, SLIT3, TAFA4, NCOR2, PHOX2B, PACSIN3, GRIK3, OPRK1, VANGL1, ATP1B2, SHROOM2, PTPN5, MMP17, SATB2,
MAML3, ZNF679, SNED1, PCDH9, NTRK2, CSRNP3, HRH3, IL13RA2, PCDHA2, LRRC10B, FGF10, XKR7, CDH13, TRMT9B, ELF4, ANGPT1, DBH, PLEKHG3, RORB, NEUROD1, TCIM, TMTC2, SEMA3C
